Organism: Homo sapiens
Source: Harmonizome dataset Pathway Commons Protein-Protein Interactions
Set type: interacting protein
Association: protein-protein associations from low-throughput or high-throughput protein-protein interaction data
Measurement: association by data aggregation

Genes (901):
AAK1, ABCD3, ACACA, ACAD9, ACADM, ACOT8, ACOX1, ACTA2, ACTB, ACTBL2, ACTG1, ACTL6A, ACTN1, ACTN4, ADRB2, AGL, AGO1, AGO2, AGO3, AGRN, AGXT2, AHCY, AHNAK, AHSA1, AIFM1,
AIMP1, AIMP2, ALB, ALDH1B1, ALDH2, ALDH3A2, ALDH9A1, ALDOC, ALYREF, AMPD1, ANAPC1, ANK2, ANP32A, ANXA1, ANXA2, ANXA4, ANXA7, AP2A1, AP2B1, AP2M1, APOB, APOBEC3B, ARF1, ARFGEF2, ARG1,
ASAH1, ATG3, ATG4A, ATG4B, ATG7, ATP1A1, ATP2A2, ATP5F1A, ATP5F1B, ATP5F1C, ATP5MG, ATP5PO, AURKA, AURKB, AZI2, BAG4, BCAP31, BCKDHA, BEND5, BMP2K, BRIX1, BUB3, C18orf32, C1QBP, CAD,
CALCOCO2, CALML5, CALR, CAMK1D, CAMK2D, CAMK2G, CAMKK2, CANX, CAPRIN1, CAPZB, CARM1, CAT, CAVIN1, CBR3, CCNT1, CCT2, CCT3, CCT4, CCT5, CCT6A, CCT7, CCT8, CDC5L, CDK3, CDK4,
CFL1, CHLSN, CHMP2A, CHTOP, CIRBP, CIZ1, CKAP4, CKB, CLIC1, CLINT1, CLTC, CLTCL1, COL1A1, COL8A1, COPA, COPB1, COPB2, COPE, COPS5, CORO1C, COX5B, COXFA4, CPAP, CPSF6, CRABP1,
CRABP2, CRKL, CSE1L, CSNK2A1, CSNK2A2, CSTA, CSTB, CTPS1, CTSA, CTSD, CUL1, CUL3, CUL9, CYLD, CYP2C8, CYP4Z2P, DAB2, DAP3, DARS1, DAZAP1, DCD, DDB1, DDOST, DDR1, DDX1,
DDX17, DDX20, DDX21, DDX3X, DDX41, DDX5, DENND3, DGAT2L7P, DHX15, DHX30, DHX8, DHX9, DLD, DLST, DNAJA1, DNAJA2, DNAJB1, DNAJC10, DNAJC13, DNAJC7, DOCK7, DOK1, DSC1, DSC2, DSG1,
DSP, DST, DUT, DYNC1H1, DYNC1I2, DYNC1LI1, DYNC1LI2, DYNLL1, ECH1, ECPAS, EEA1, EEF1A1, EEF1A2, EEF1B2, EEF1D, EEF1G, EEF2, EFTUD2, EGFR, EIF3A, EIF3B, EIF3C, EIF3D, EIF3E, EIF3F,
EIF3G, EIF3H, EIF3I, EIF3L, EIF4A1, EIF4G1, EIF5A, EIF5A2, ELAVL1, ENO1, ENO2, EPDR1, EPPK1, EPRS1, ERH, EWSR1, EXOSC10, EXOSC2, EXOSC9, EZR, F7, F8, FAM120A, FAM91A1, FASN,
FBXO22, FER, FLCN, FLG, FLG2, FLII, FLNA, FLNB, FLNC, FLOT2, FNIP1, FOXK1, FOXK2, FTSJ3, FUS, FYCO1, G3BP1, GABARAP, GABARAPL1, GABARAPL2, GAK, GANAB, GAPDH, GART, GCN1,
GEMIN4, GEMIN5, GFAP, GGH, GLO1, GMDS, GMPS, GNL3, GOLGA2, GOLGB1, GPC6, GPI, GPRC5A, GRB2, GRWD1, GSK3A, GSK3B, GSN, GSTP1, GTF2I, GYG1, GYS1, H1-1, H1-10, H1-2,
H2AC4, H2BC13, H2BC21, H4C6, HACD3, HADHA, HADHB, HDAC1, HDAC6, HEBP1, HERC2, HLA-B, HMGB1, HNRNPA0, HNRNPA1, HNRNPA2B1, HNRNPA3, HNRNPAB, HNRNPC, HNRNPCL1, HNRNPD, HNRNPDL, HNRNPF, HNRNPH1, HNRNPH2,
HNRNPH3, HNRNPK, HNRNPL, HNRNPM, HNRNPR, HNRNPU, HNRNPUL1, HNRNPUL2, HPRT1, HRNR, HSD17B10, HSD17B4, HSP90AA1, HSP90AA2P, HSP90AB1, HSP90AB2P, HSP90B1, HSPA1B, HSPA1L, HSPA4, HSPA4L, HSPA5, HSPA6, HSPA7, HSPA8,
HSPA9, HSPB1, HSPD1, HSPE1, HSPH1, HTATSF1, HUWE1, IARS1, IDS, IGF2BP1, IGF2BP3, IGHG2, IGHM, IGKV1-5, IKBKE, ILF2, ILF3, IMPDH2, IPO5, IPO7, IQCB1, IQGAP1, IQGAP2, IQSEC1, IRS4,
ITGB4, JUP, KARS1, KBTBD6, KCNH2, KEAP1, KHDRBS1, KHSRP, KLB, KLHL12, KPNA2, KPNB1, KRT1, KRT10, KRT13, KRT14, KRT15, KRT16, KRT17, KRT18, KRT19, KRT2, KRT24, KRT27, KRT3,
KRT4, KRT5, KRT6A, KRT6B, KRT6C, KRT7, KRT71, KRT73, KRT75, KRT76, KRT77, KRT78, KRT8, KRT80, KRT82, KRT9, KTN1, KYAT3, LAMB2, LARP1, LARP4B, LARS1, LDHA, LETM2, LGALS3BP,
LGALS7B, LGMN, LIMA1, LMNA, LRRC47, LSM2, LTV1, LUC7L2, LYAR, LYZ, MAP1A, MAP1B, MAP1LC3A, MAP1LC3B, MAP1S, MAP3K11, MAP4, MAP7D1, MAPK14, MAPK8, MARK1, MARK2, MARK3, MARK4, MARS1,
MAT2A, MATR3, MCCC2, MCM3, MCM5, MDH2, MDM2, MDN1, MELK, MET, MIF, MLEC, MMGT1, MMP2, MOV10, MPC1, MPC2, MRE11, MRPL1, MRPS11, MRPS14, MRPS22, MSH6, MTAP, MTHFD1,
MTHFD1L, MTREX, MVP, MYBBP1A, MYCBP2, MYH9, MYL6, MYO1B, NACA, NAP1L1, NAT10, NBR1, NCOA5, NCOA7, NDUFS4, NEDD4, NEK1, NEK9, NFKB1, NIF3L1, NIP7, NIPSNAP1, NIPSNAP2, NME1, NONO,
NOP2, NPM1, NQO2, NSMAF, NSUN2, NUAK1, NUCLEOLIN, NUDT1, NUDT21, NUMA1, NUP210, NUP214, NUP88, NXF1, OAT, OGDH, PABPC1, PABPC4, PABPN1, PAICS, PCBD1, PCBP1, PCBP2, PCLAF, PCMT1,
PCNA, PDCD6, PDCD6IP, PDHA1, PDHA2, PDHB, PDHX, PDIA3, PDIA4, PDIA6, PDK1, PDK2, PDK3, PDK4, PDP1, PDP2, PDPK1, PDPR, PDXK, PEF1, PFKP, PFN1, PFN2, PGAM2, PGK1,
PHB1, PHB2, PHGDH, PIGK, PIM1, PIP, PKLR, PKM, PKN1, PKN2, PKP1, PLEC, PLOD1, PLOD3, PLS3, POF1B, POFUT2, POLR1A, POLR1C, POLR2A, PPA1, PPARD, PPIA, PPL, PPP1CC,
PPP2CA, PPP2R1A, PPP2R2B, PRDX1, PRDX2, PRDX3, PRDX4, PRDX6, PRKAA1, PRKAA2, PRKAB1, PRKAB2, PRKACA, PRKAG1, PRKAG2, PRKAR2A, PRKCA, PRKCD, PRKCI, PRKCSH, PRKD3, PRKDC, PRMT1, PRMT5, PRPF19,
PRPF38B, PRPF39, PRPF4, PRPF6, PRPF8, PRPH, PRRC2C, PSMA2, PSMA3, PSMA4, PSMA6, PSMA7, PSMB1, PSMB2, PSMB4, PSMB5, PSMC1, PSMC2, PSMC3, PSMC4, PSMC5, PSMC6, PSMD1, PSMD11, PSMD12,
PSMD13, PSMD2, PSMD3, PSMD4, PTBP1, PTK2B, PUF60, PURA, PWP1, QARS, QPCT, RAB15, RAB1A, RAB33B, RAB39A, RAB7A, RACK1, RAD50, RAN, RANBP2, RANBP6, RANGAP1, RARS1, RASSF1, RASSF5,
RBBP4, RBBP6, RBBP7, RBM12B, RBM14, RBM15, RBM15B, RBM22, RBM3, RBM34, RBM39, RBMX, RBMXL2, RCBTB1, RCC2, RCN2, RDX, RNPS1, RO60, RPL10, RPL10A, RPL10L, RPL11, RPL12, RPL13,
RPL13A, RPL14, RPL15, RPL17, RPL18, RPL18A, RPL19, RPL21, RPL22, RPL23, RPL23A, RPL24, RPL27, RPL27A, RPL3, RPL30, RPL31, RPL35A, RPL36, RPL37A, RPL38, RPL4, RPL5, RPL6, RPL7,
RPL7A, RPL8, RPLP0, RPLP1, RPLP2, RPN1, RPN2, RPS10, RPS11, RPS12, RPS13, RPS14, RPS15A, RPS16, RPS17, RPS18, RPS19, RPS2, RPS20, RPS21, RPS23, RPS24, RPS25, RPS26, RPS27,
RPS28, RPS29, RPS3, RPS3A, RPS4X, RPS5, RPS6, RPS6KA1, RPS6KA3, RPS6KA4, RPS6KA6, RPS7, RPS8, RPS9, RPSA, RPTN, RRBP1, RRP1, RSL1D1, RTCB, RUVBL1, RUVBL2, RXRA, S100A11, S100A16,
S100A8, S100A9, SACK1H, SAFB, SAFB2, SAMHD1, SDHA, SDHB, SEC23A, SEC24A, SEC24B, SEC24C, SEC61A1, SERBP1, SERPINB12, SERPINB13, SERPINB2, SERPINB3, SERPINB4, SET, SF3A1, SF3B1, SF3B2, SF3B3, SF3B4,
SFN, SFPQ, SGPL1, SHMT1, SIK2, SIK3, SIRT7, SLC16A1, SLC25A13, SLC25A3, SLC25A5, SLC25A6, SMARCA4, SMARCC2, SMC2, SMC4, SNRNP200, SNRNP40, SNRNP70, SNRPA1, SNRPB, SNRPB2, SNRPC, SNRPD1, SNRPD2,
SNRPD3, SNRPE, SNRPG, SPR, SPTAN1, SPTBN1, SQSTM1, SRP14, SRP9, SRPK1, SRPX, SRRM2, SRRT, SRSF1, SRSF10, SRSF2, SRSF3, SRSF4, SRSF5, SRSF7, SRSF9, SSB, SSBP1, SSR4, STAU1,
STBD1, STK10, STK3, STK33, STK4, STRAP, STRBP, SUB1, SUPT16H, SURF4, SYK, SYNCRIP, TAF15, TAGLN2, TANK, TARDBP, TBC1D2B, TBK1, TBKBP1, TCP1, TECR, TENM3, TEX10, TF, TFG,
TGM1, TGM3, THOC2, THOC6, TIA1, TIAL1, TIMM50, TLE3, TMED10, TMED2, TMED9, TMEM160, TNIK, TNK1, TNK2, TNPO1, TNRC6B, TOP1, TP53BP1, TPR, TRA2A, TRAP1, TRIM21, TRIM28, TRIM41,
TSG101, TTN, TUBA1B, TUBA1C, TUBA3C, TUBA4A, TUBB, TUBB1, TUBB2A, TUBB3, TUBB4B, TUFM, TXN, U2AF2, U2SURP, UBA52, UBC, UBE2L3, ULK3, UPF1, UTRN, VCP, VDAC2, VIM, VTN,
WBP2, WDCP, WDR11, WDR45B, WDR48, WDR77, XPNPEP3, XPO1, XRCC5, XRCC6, XRN2, YAE1, YBEY, YBX1, YBX3, YLPM1, YTHDC2, YWHAB, YWHAE, YWHAG, YWHAQ, YWHAZ, ZCCHC8, ZNF207, ZNF326,
ZNF638

Gene set: DLAT
dihydrolipoamide S-acetyltransferase. This gene encodes component E2 of the multi-enzyme pyruvate dehydrogenase complex (PDC). PDC resides in the inner mitochondrial membrane and catalyzes the conversion of pyruvate to acetyl coenzyme A. The protein product of this gene, dihydrolipoamide acetyltransferase, accepts acetyl groups formed by the oxidative decarboxylation of pyruvate and transfers them to coenzyme A. Dihydrolipoamide acetyltransferase is the antigen for antimitochondrial antibodies. These autoantibodies are present in nearly 95% of patients with the autoimmune liver disease primary biliary cirrhosis (PBC). In PBC, activated T lymphocytes attack and destroy epithelial cells in the bile duct where this protein is abnormally distributed and overexpressed. PBC enventually leads to cirrhosis and liver failure. Mutations in this gene are also a cause of pyruvate dehydrogenase E2 deficiency which causes primary lactic acidosis in infancy and early childhood.[provided by RefSeq, Oct 2009] (NCBI Entrez Gene Database, 1737)
Link: http://www.ncbi.nlm.nih.gov/gene/1737
